Organism: Homo sapiens
Source: Probes & Drugs

Targets (4):
- CYP3A4 (cytochrome P450 family 3 subfamily A member 4): biochemical pActivity 5.72
- HSD17B1 (hydroxysteroid 17-beta dehydrogenase 1): biochemical pActivity 6.82
- CYP2C9 (cytochrome P450 family 2 subfamily C member 9): biochemical pActivity 6.1
- HSD17B2 (hydroxysteroid 17-beta dehydrogenase 2): biochemical pActivity 5.77

Compound: PD181197
